Organism: Schizosaccharomyces pombe
Source: PomBase single-locus phenotype annotations

Genes whose perturbation gives this phenotype (2):
- cbf11 (DNA-binding transcription factor, CBF1/Su(H)/LAG-1 family Cbf11): cbf11delta (deletion, microscopy) PMID:38780300
- wee1 (protein kinase Wee1): wee1-50 (amino_acid_mutation, Not assayed or wild type, microscopy) PMID:26869222

Phenotype: small nucleus
A physical cellular phenotype observed in the vegetative growth phase of the life cycle in which the nucleus is smaller than normal.
Identifier: FYPO:0000365
Synonyms: small nuclei; small nucleus during vegetative growth
Parent terms: is a abnormal nuclear morphology during vegetative growth
